Organism: Homo sapiens
Source: Harmonizome dataset HMDB Metabolites of Enzymes
Set type: metabolite
Association: protein-metabolite associations by manual literature curation
Measurement: association by literature curation

Genes (108):
AGK, AKAP13, ARAF, ARHGAP29, ARHGAP45, ARHGEF2, ARHGEF28, AWAT1, AWAT2, BRAF, CDC42BPA, CDC42BPB, CDC42BPG, CDIPT, CDS1, CDS2, CEL, CHPT1, CIT, DAGLA, DAGLB, DEF8, DGAT1, DGAT2, DGAT2L6,
DGKA, DGKB, DGKD, DGKE, DGKG, DGKH, DGKI, DGKK, DGKQ, GAL3ST1, GMIP, KSR1, KSR2, LIPC, LIPE, LIPF, LIPG, LPL, MOGAT1, MOGAT2, MOGAT3, MYO9B, PCYT1A, PGS1, PITPNM1,
PLCB1, PLCB2, PLCB3, PLCB4, PLCD1, PLCD3, PLCD4, PLCE1, PLCG1, PLCG2, PLCH1, PLCH2, PLCZ1, PLEKHM1, PLEKHM3, PLPP1, PLPP2, PLPP3, PNLIP, PNLIPRP1, PNLIPRP2, PNLIPRP3, PNPLA2, PNPLA3, PNPLA4,
PRKCA, PRKCB, PRKCD, PRKCE, PRKCG, PRKCH, PRKCI, PRKCQ, PRKCZ, PRKD1, PRKD2, PRKD3, RAF1, RAPGEF2, RASGRP1, RASGRP2, RASGRP4, RASSF1, ROCK1, ROCK2, SGMS1, SGMS2, SLC27A1, STAC3, TNS2,
TRPC3, TRPC6, TRPC7, UNC13A, UNC13B, UNC13C, VAV2, VAV3

Set: DG(18:1n7/0:0/22:4n6)
Link: http://www.hmdb.ca/metabolites/HMDB56189
